# gastric tubular adenocarcinoma

Organism: Caenorhabditis elegans
Source: Alliance of Genome Resources disease annotations
Evidence codes: IEA electronic annotation

Associated genes (1):
- tra-1 (Sex-determining transformer protein 1): marker via orthology, IEA based on GLI1 (Hsa)

Identifier: DOID:6595
Synonyms: tubular adenocarcinoma of stomach
Parent terms: is a gastric adenocarcinoma; is a tubular adenocarcinoma
